GO term: cell junction organization
Species: Bos taurus
Database: Gene Ontology annotations
Description: A process that is carried out at the cellular level which results in the assembly, arrangement of constituent parts, or disassembly of a cell junction. A cell junction is a specialized region of connection between two cells or between a cell and the extracellular matrix.
Identifier: GO:0034330
Synonyms: cell junction assembly and maintenance; cell junction organisation
Parent terms: is a cellular component organization
Child terms with annotated genes: cell junction assembly (135); cell junction maintenance (33); cell-cell junction organization (83); synapse organization (169); cell-substrate junction organization (16); cell junction disassembly (8)
Aspect: biological process
Evidence codes: IEA electronic annotation

Genes annotated directly (2):
- AFDN (afadin, adherens junction formation factor): involved in, IEA
- MYO9A (myosin IXA): involved in, IEA

Further genes annotated to more specific terms (259):
ACTB, ACTBL2, ACTG1, ACTL8, ACTN2, ACTN3, ADAM10, ADGRF1, ADGRL2, ADGRL3, AGRN, AJM1, ARF1, ARHGAP44, ARL2, BSN, C1QB, C1QL1, C1QL2, C1QL3, C1QL4, C3, CAPZA1, CASP3, CBLN1,
CBLN3, CD177, CD9, CDC42, CDH1, CDH10, CDH12, CDH13, CDH15, CDH18, CDH2, CDH20, CDH24, CDH3, CDH4, CDH5, CDH6, CDH7, CDHR1, CHRD, CHRNB1, CLDN1, CLDN11, CLDN18, CLDN19,
CLDN3, CLDN5, CLDN6, CLDN7, CLSTN2, CLSTN3, CNKSR2, CNTN2, CNTN4, CNTN5, CNTN6, CNTNAP1, COL17A1, CORO2B, CRB3, CRK, CRKL, CSF1R, CSK, CSMD2, CTNNB1, CTNND2, CX3CR1, CXADR, DAG1,
DBNL, DIXDC1, DLG2, DLG4, DLG5, DLGAP3, DLGAP4, DNAJA3, DOCK10, DRP2, DSC1, DSG3, DSP, DVL1, ECT2, EFHC2, EFNA5, ELFN1, ELFN2, EPHA4, EPHB1, ERC2, F2R, F2RL1, FBF1,
FBXO45, FILIP1, FLCN, FLOT1, FLRT3, FN1, FNTA, GABRA1, GABRA2, GABRA3, GABRA4, GABRA5, GABRA6, GABRB2, GABRG1, GABRG2, GJA5, GJB2, GJB6, GJC1, GPC4, GPHN, GPM6A, GRHL2, GRID2,
GRN, HAPLN4, IGSF21, IL1RAP, ILDR1, INA, INAVA, INSYN1, ITGB4, JUP, KIRREL1, KIRREL3, L1CAM, LAMA5, LAMC1, LGI2, LGMN, LHFPL4, LIMS2, LOC100300059, LRFN4, LRFN5, LRP4, LRRC4B, LRRC4C,
LRRK2, LSR, MPP2, MUSK, NEDD4, NEFL, NLGN1, NLGN2, NLGN3, NPAS4, NPHS1, NR1H4, NRXN1, NTNG1, NTNG2, OCEL1, OCLN, PAK2, PALM, PCDH17, PCLO, PDZRN3, PEAK1, PECAM1, PFN2,
PICK1, PIP5K1A, PKP1, PKP3, PKP4, PLEKHA7, PLXNA1, PLXNA3, PLXNA4, PLXNB1, PLXNB2, PLXNB3, PLXND1, PPFIA3, PRICKLE1, PRKCI, PRTN3, PTK7, PTPRD, PTPRF, PTPRO, PTPRS, RAB13, RAB39B, RAB3A,
RAF1, RAMP2, RAP1B, RAPSN, RELN, RHOA, RHOC, RHOD, RIMS1, ROBO2, SDK1, SDK2, SEMA3E, SEZ6, SEZ6L, SEZ6L2, SH3BP1, SHANK1, SLC1A1, SLITRK1, SLITRK3, SLITRK5, SMAD3, SMAD7, SNAI2,
SNCA, SNCB, SNCG, SPTB, SRC, SRCIN1, SRGAP2, SYN1, SYNGAP1, TAOK2, TBCD, TENM1, TENM3, TENM4, TGFB1, TGFB2, THSD1, TJP2, TJP3, TLN1, TLN2, TMEM108, TSPAN11, TUBA1A, VMP1,
WASF2, WASF3, WASL, WDR1, WHAMM, XKR8, ZDHHC12, ZDHHC2, ZNF365
